# granular vesicle

Organism: Homo sapiens
Source: Gene Ontology annotations
Aspect: cellular component
Evidence codes: IDA direct assay

A cytoplasmic membrane-bounded vesicle of varying size, but usually larger than 45 nm, with an electron dense granular core, found in noradrenergic and peptidergic cells.

Genes annotated directly (1):
- AZIN2 (antizyme inhibitor 2): located in, IDA PMID:19718454

Further genes annotated to more specific terms (1):
GNRH1

Identifier: GO:1990005
Parent terms: is a cytoplasmic vesicle
Child terms with annotated genes: neurosecretory vesicle (1)
